beta-3 adrenergic receptor binding (GO:0031699)
Mus musculus, miEAA, GO Annotations indirect mature

microRNAs (21):
- mmu-miR-340-5p
- mmu-miR-669a-3-3p
- mmu-miR-148b-3p
- mmu-miR-152-3p
- mmu-miR-362-5p
- mmu-miR-136-5p
- mmu-let-7b-5p
- mmu-miR-181a-5p
- mmu-miR-130b-3p
- mmu-miR-34b-5p
- mmu-miR-301b-3p
- mmu-miR-301a-3p
- mmu-miR-223-3p
- mmu-miR-721
- mmu-miR-669a-3p
- mmu-miR-212-3p
- mmu-miR-425-5p
- mmu-miR-669o-3p
- mmu-miR-132-3p
- mmu-miR-130a-3p
- mmu-miR-148a-3p
